branching involved in ureteric bud morphogenesis
Sus scrofa, Gene Ontology annotations

The process in which the branching structure of the ureteric bud is generated and organized. The ureteric bud is an epithelial tube that grows out from the metanephric duct. The bud elongates and branches to give rise to the ureter and kidney collecting tubules.

Identifier: GO:0001658
Synonyms: ureteric bud branching
Parent terms: is a branching morphogenesis of an epithelial tube; part of ureteric bud morphogenesis
Child terms with annotated genes: dichotomous subdivision of terminal units involved in ureteric bud branching (1); branch elongation involved in ureteric bud branching (1)
Aspect: biological process
Evidence codes: IEA electronic annotation; ISS sequence or structural similarity

Genes annotated directly (2):
- TCF21 (transcription factor 21): involved in, ISS
- WT1 (WT1 transcription factor): involved in, IEA; ISS

Genes annotated directly: involved in, IEA (6):
- PAX2 (paired box 2)
- HS3ST3B1 (heparan sulfate-glucosamine 3-sulfotransferase 3B1)
- LHX1 (LIM homeobox 1)
- TMEM59L (transmembrane protein 59 like)
- HS3ST3A1 (heparan sulfate-glucosamine 3-sulfotransferase 3A1)
- SOX9 (SRY-box transcription factor 9)

Further genes annotated to more specific terms (2):
- FGF1 (fibroblast growth factor 1)
- FOXD1 (forkhead box D1)
